# U2 snRNP

Organism: Arabidopsis thaliana
Source: Gene Ontology annotations
Aspect: cellular component
Evidence codes: IBA biological aspect of ancestor; IDA direct assay; IEA electronic annotation

A ribonucleoprotein complex that contains small nuclear RNA U2, a heptameric ring of Sm proteins, as well as several proteins that are unique to the U2 snRNP, most of which remain associated with the U2 snRNA both while the U2 snRNP is free or assembled into a series of spliceosomal complexes.

Genes annotated directly (3):
- AT1G06960 (RNA-binding (RRM/RBD/RNP motifs) family protein): part of, IDA PMID:15987817; IBA
- AT2G18740 (Small nuclear ribonucleoprotein family protein): part of, IBA; IEA
- U2B'' (U2 small nuclear ribonucleoprotein B): part of, IDA PMID:15987817; IBA

Genes annotated directly: part of, IBA (32):
AT4G21660 AT3G47120 SNRNP-G AT2G30000 AT3G23325 AT5G12280 AT2G32600 ATO AT5G44500 AT1G14650 ELF9 smB AT3G11500 AT1G14640 AT5G64270 SAP130a AT1G18050 SAP130b AT3G62840 AT4G02840 SmD3 AT3G49130 U2A' AT3G27600 AT5G06520
AT2G43960 AT3G07590 AT1G07170 AT4G16200 AT1G20580 AT4G14342 AT2G47640

Genes annotated directly: part of, IEA (6):
AT2G04435, AT4G30330, AT5G09065, U2.17, U2.4, U2.6

Identifier: GO:0005686
Synonyms: snRNP U2
Parent terms: is a spliceosomal snRNP complex
